# circulatory system process

Organism: Mus musculus
Source: Gene Ontology annotations
Aspect: biological process
Further genes annotated only to more specific terms: 521
Evidence codes: IEA electronic annotation

An organ system process carried out by any of the organs or tissues of the circulatory system. The circulatory system is an organ system that moves extracellular fluids to and from tissue within a multicellular organism.

Genes annotated directly (1):
- Svep1 (sushi, von Willebrand factor type A, EGF and pentraxin domain containing 1): involved in, IEA

Identifier: GO:0003013
Parent terms: is a system process
Child terms with annotated genes: heart process (106); lymph circulation (2); vascular process in circulatory system (281); blood circulation (493); vasomotion (1)
